Notch receptor processing, ligand-independent
Sus scrofa, Gene Ontology annotations

The proteolytic cleavages to the Notch protein that occur prior to ligand binding. A primary cleavage event within the extracellular domain whilst the Notch protein in still in the secretory pathway, leads to the transportation of a processed heterodimer to the cell surface.

Identifier: GO:0035334
Parent terms: is a protein processing; part of Notch receptor processing
Aspect: biological process
Evidence codes: IEA electronic annotation

Genes annotated directly (1):
- TM2D3 (TM2 domain containing 3): involved in, IEA
